Cell type: Progenitor cells, Buccal mucosae
Species: Mus musculus
Database: singleCellBase
Subtypes: Oral epithelial progenitor cells
Papers: Perivascular Fibro-Adipogenic Progenitor Tracing during Post-Traumatic Osteoarthritis
Tissue: Buccal mucosae

Markers, PMID 30472156 (3):
- Krt15 (keratin 15)
- Krt14 (keratin 14)
- Krt5 (keratin 5)
